Organism: Homo sapiens
Source: miEAA, GO Annotations indirect mature

microRNAs (1):
- hsa-miR-26b-5p

microRNA set: subapical part of cell (GO:0120219)
